# positive regulation of protein import into nucleus

Organism: Nakaseomyces glabratus CBS 138
Source: Gene Ontology annotations
Aspect: biological process
Evidence codes: IEA electronic annotation

Any process that activates or increases the frequency, rate or extent of movement of proteins from the cytoplasm into the nucleus.

Genes annotated directly (3):
- CAGL0H07535g: acts upstream of or within, IEA
- HOG1 (mitogen-activated protein kinase HOG1): acts upstream of or within, IEA
- RAS1 (Ras family GTPase RAS1): acts upstream of or within, IEA

Identifier: GO:0042307
Synonyms: positive regulation of protein import into cell nucleus; positive regulation of protein transport from cytoplasm to nucleus; positive regulation of protein-nucleus import; up regulation of protein import into nucleus; up-regulation of protein import into nucleus; upregulation of protein import into nucleus
Parent terms: is a regulation of protein import into nucleus; is a positive regulation of nucleocytoplasmic transport; is a positive regulation of intracellular protein transport; is a positive regulation of protein localization to nucleus
Regulates: positively regulates protein import into nucleus
